# methionine-tRNA ligase activity

Organism: Aspergillus nidulans FGSC A4
Source: Gene Ontology annotations
Aspect: molecular function
Evidence codes: IBA biological aspect of ancestor; IEA electronic annotation

Catalysis of the reaction: ATP + L-methionine + tRNA(Met) = AMP + diphosphate + L-methionyl-tRNA(Met).

Genes annotated directly (2):
- ANIA_01380 (methionine--tRNA ligase MES1): enables, IBA; IEA
- ANIA_03865 (methionine--tRNA ligase MSM1): enables, IBA; IEA

Identifier: GO:0004825
Synonyms: methionyl-tRNA synthetase activity
Parent terms: is a aminoacyl-tRNA ligase activity
